# cerebellar ataxia, impaired intellectual development, and dysequilibrium syndrome

Organism: Homo sapiens
Source: Alliance of Genome Resources disease annotations
Evidence codes: IEA electronic annotation

A syndrome characterized by congenital onset of nonprogressive cerebellar ataxia, disturbed equilibrium, and mental retardation, associated with cerebellar hypoplasia.

Associated genes (12):
- ATP8A2 (ATPase phospholipid transporting 8A2): implicated via orthology, IEA based on Atp8a2 (Mmu)
- CA8 (carbonic anhydrase 8 (inactive)): implicated via orthology, IEA based on ca8 (Dre)
- TUBB (tubulin beta class I): implicated via orthology, IEA based on TUB2 (Sce)
- TUBB1 (tubulin beta 1 class VI): implicated via orthology, IEA based on TUB2 (Sce)
- TUBB2A (tubulin beta 2A class IIa): implicated via orthology, IEA based on TUB2 (Sce)
- TUBB2B (tubulin beta 2B class IIb): implicated via orthology, IEA based on TUB2 (Sce)
- TUBB3 (tubulin beta 3 class III): implicated via orthology, IEA based on TUB2 (Sce)
- TUBB4A (tubulin beta 4A class IVa): implicated via orthology, IEA based on TUB2 (Sce)
- TUBB4B (tubulin beta 4B class IVb): implicated via orthology, IEA based on TUB2 (Sce)
- TUBB6 (tubulin beta 6 class V): implicated via orthology, IEA based on TUB2 (Sce)
- TUBB8 (tubulin beta 8 class VIII): implicated via orthology, IEA based on TUB2 (Sce)
- TUBB8B (tubulin beta 8B): implicated via orthology, IEA based on TUB2 (Sce)

Further genes annotated to more specific terms (2):
WDR81, VLDLR

Identifier: DOID:0050997
Synonyms: autosomal recessive cerebellar ataxia with mental retardation; autosomal recessive cerebellar hypoplasia with cerebral gyral simplification; CAMRQ; CAMRQ syndrome; cerebellar ataxia and mental retardation with or without quadrupedal locomotion; cerebellar ataxia, mental retardation, and disequilibrium syndrome
Parent terms: is a autosomal recessive cerebellar ataxia; is a intellectual disability; is a syndrome
Child terms with annotated genes: cerebellar ataxia, impaired intellectual development, and dysequilibrium syndrome 1 (1); cerebellar ataxia, impaired intellectual development, and dysequilibrium syndrome 2 (1); autosomal recessive spinocerebellar ataxia 34 (1); cerebellar ataxia, impaired intellectual development, and dysequilibrium syndrome 4 (1)
